Structure: OLQshVR
Species: Caenorhabditis elegans
Database: WormBase anatomy annotations
Description: Quadrant outer labial sheath
Identifier: WBbt:0004427
Parent terms: is a OL sheath cell; part of anterior ganglion (post); part of OL quadrant ventral right sensillum

Genes expressed here (3):
- inx-13 (Innexin): WBPaper00034741 | enriched, WBPaper00061340
- mls-2 (Homeobox protein mls-2): WBPaper00041013
- ptr-10 (SSD domain-containing protein): WBPaper00031917 | enriched, WBPaper00061340

Genes expressed here: enriched, WBPaper00061340 (296):
acl-11, aff-1, aqp-2, atf-8, atgp-2, axl-1, BE10.4, bed-3, best-13, blmp-1, bug-1, C01B10.11, C01C10.2, C01F1.5, C02F12.8, C03G6.17, C04A11.1, C06E4.2, C07A9.12, C08G9.2, C09B8.8, C09F12.2, C09F5.1, C11H1.7, C11H1.9,
C17G1.5, C23H3.2, C25E10.5, C26B9.3, C26B9.6, C30F12.5, C38C3.6, C43D7.4, C45E5.1, C49C3.15, C49C8.8, C54F6.12, C54G4.7, cdh-3, ceh-31, cepr-104.2, che-14, clc-2, clc-5, clc-8, clp-10, clp-7, col-177, col-9, col-98,
cutl-21, cutl-24, cutl-28, cyld-1, cyp-29A2, cyp-33A1, D2030.12, dap-1, dbd-14, ddo-3, dhs-3, dhsl-4, dis-3, dma-1, dyf-4, egl-38, exc-1, exc-12, exc-7, F08G12.11, F09C6.11, F10E9.12, F11E6.8, F13E9.11, F13H10.6,
F14D7.2, F16F9.4, F20G2.3, F22B7.1, F26D11.1, F26F12.3, F32A5.4, F33G12.6, F35H8.2, F44D12.6, F46G11.2, F47H4.2, F52C9.5, F53B3.3, F53E4.2, F54C8.6, F54D12.2, F55D12.1, F57G12.2, F58E6.11, F59B2.14, F59F5.7, faah-4, fbxb-2, fbxb-24,
fbxb-36, fbxo-11.2, fem-3, flcn-1, fln-2, flp-15, fmo-2, fmo-4, fox-1, frl-1, gcy-22, gegf-1, gly-3, gmap-2, gmeb-3, gpx-5, grl-1, gst-10, gst-21, gst-28, gst-35, gst-5, H05C05.4, hgap-2, hhat-1,
hhat-2, hil-7, his-48, hot-6, hrg-1, hsp-43, hum-2, ifa-1, ifa-4, ifb-1, inx-12, inx-5, K02E10.6, K02G10.5, K09H11.9, K11G9.5, K12G11.6, kcc-3, kri-1, kup-1, lact-2, let-4, let-653, lfi-1, lgc-27,
lgc-33, lgl-1, lipl-6, lpr-1, lpr-3, lpr-4, lpr-6, lron-14, ltd-1, M03E7.2, M03F8.5, M05B5.3, mab-31, madf-1, magi-1, magu-2, mam-8, marc-4, mca-2, mex-3, mfb-1, mnr-1, moc-6, mom-1, mup-4,
nas-13, nex-3, nhr-126, nhr-183, nhr-221, nhr-23, nhr-49, nhr-55, nhr-56, nhr-58, nhr-61, nhr-91, nlp-16, nlp-57, npr-36, oac-46, obr-2, pac-1, par-3, perm-5, phaf-1, phlp-2, pqn-35, pqn-83, pros-1,
ptr-15, ptr-22, pugs-4, R01H10.4, R03A10.5, R05G6.10, R08A2.5, R09A8.5, R11G1.2, rdy-2, scly-1, sdz-33, sdz-6, sel-7, slt-1, snf-3, spig-1, spp-19, sra-32, srd-54, srg-23, srj-38, srlf-1, srlf-31, sru-27,
srx-18, srx-74, srx-76, str-169, suox-1, swt-2, syx-2, T01C8.2, T02B11.6, T03D8.6, T04C12.11, T04C12.8, T05A7.7, T07F12.1, T10B5.10, T13C2.2, T19C3.4, T19D12.6, T23B3.2, T23F2.3, T25B9.12, T27E9.6, trpa-2, tth-1, ttr-15,
ttr-18, ttr-26, ttr-31, ttr-43, ttr-51, twk-16, txt-17, ugt-55, uig-1, vet-2, W03G11.4, W06A11.1, W07G4.8, W09G12.10, wrk-1, Y110A2AL.4, Y12A6A.1, Y20F4.4, Y22D7AL.6, Y32G9B.1, Y34B4A.4, Y38A10A.11, Y38H6A.5, Y40B10A.9, Y54G2A.11,
Y54G2A.26, Y57E12AR.1, Y69H2.3, Y71F9AL.10, ZC412.10, ZC412.5, ZC449.4, ZC449.5, ZC84.7, zfh-2, zig-8, ZK1128.7, ZK131.11, ZK470.14, ZK546.2, ZK563.2, ZK688.7, ZK856.7, ZK896.5, zmp-5, ztf-1
